# RIFAMYCIN SV

Organism: Homo sapiens
Source: DGIdb

Targets (4):
- SLCO1A2 (solute carrier organic anion transporter family member 1A2): inhibitor; GuideToPharmacology
- SLCO1B1 (solute carrier organic anion transporter family member 1B1): inhibitor; GuideToPharmacology
- SLCO1B3 (solute carrier organic anion transporter family member 1B3): inhibitor; GuideToPharmacology
- SLCO2B1 (solute carrier organic anion transporter family member 2B1): inhibitor; GuideToPharmacology
